Organism: Rattus norvegicus
Source: Alliance of Genome Resources disease annotations
Evidence codes: IDA direct assay; IEA electronic annotation; IEP expression pattern; IMP mutant phenotype

Associated genes (65):
- Ace (angiotensin I converting enzyme): marker via orthology, IEA based on ACE (Hsa)
- Anxa1 (annexin A1): marker, IEP PMID:21633711 | implicated, IDA PMID:23645879
- Aoc3 (amine oxidase, copper containing 3): implicated, IMP PMID:18032635
- Aqp1 (aquaporin 1): marker, IEP PMID:20383338
- Aqp4 (aquaporin 4): marker, IEP PMID:21724913; IEP PMID:20383338
- Arg1 (arginase 1): marker, IEP PMID:12470967
- Ass1 (argininosuccinate synthase 1): marker, IEP PMID:12470967
- Ccl12 (C-C motif chemokine ligand 12): marker via orthology, IEA based on CCL2 (Hsa)
- Ccl2 (C-C motif chemokine ligand 2): marker via orthology, IEA based on CCL2 (Hsa) | marker, IEP PMID:16698015
- Ccl5 (C-C motif chemokine ligand 5): marker, IEP PMID:19104678
- Ccr5 (C-C motif chemokine receptor 5): marker, IEP PMID:19104678
- Cd163 (CD163 molecule): marker, IEP PMID:19347047
- Crp (C-reactive protein): marker via orthology, IEA based on CRP (Hsa) | marker, IEP PMID:24697218
- Cx3cl1 (C-X3-C motif chemokine ligand 1): marker, IEP PMID:19648777
- Cx3cr1 (C-X3-C motif chemokine receptor 1): marker, IEP PMID:19648777
- Cxcl10 (C-X-C motif chemokine ligand 10): marker, IEP PMID:16505038
- Fas (Fas cell surface death receptor): marker via orthology, IEA based on FAS (Hsa)
- Gc (vitamin D binding protein): implicated via orthology, IEA based on GC (Hsa)
- H2-m10.6l (histocompatibility 2, M region locus 10.6 like): implicated via orthology, IEA based on HLA-B (Hsa)
- Hspa1l (heat shock protein family A (Hsp70) member 1 like): implicated via orthology, IEA based on HSPA1L (Hsa)
- Icam1 (intercellular adhesion molecule 1): marker via orthology, IEA based on ICAM1 (Hsa) | implicated, IDA PMID:7641842
- Icos (inducible T-cell co-stimulator): marker, IEP PMID:16601981
- Ifng (interferon gamma): marker via orthology, IEA based on IFNG (Hsa)
- Ifngr1 (interferon gamma receptor 1): marker via orthology, IEA based on IFNGR1 (Hsa)
- Il10 (interleukin 10): marker via orthology, IEA based on IL10 (Hsa)
- Il13 (interleukin 13): implicated via orthology, IEA based on IL13 (Hsa)
- Il17a (interleukin 17A): marker via orthology, IEA based on IL17A (Hsa) | implicated, IMP PMID:19373578
- Il18 (interleukin 18): marker, IEP PMID:22562515
- Il1a (interleukin 1 alpha): marker, IEP PMID:8125721
- Il1b (interleukin 1 beta): implicated via orthology, IEA based on IL1B (Hsa) | marker, IEP PMID:8125721
- Il1rn (interleukin 1 receptor antagonist): marker via orthology, IEA based on IL1RN (Hsa)
- Il2 (interleukin 2): marker via orthology, IEA based on IL2 (Hsa)
- Il23r (interleukin 23 receptor): implicated via orthology, IEA based on IL23R (Hsa)
- Il6 (interleukin 6): implicated via orthology, IEA based on IL6 (Hsa) | marker, IEP PMID:1544781
- Il6r (interleukin 6 receptor): marker via orthology, IEA based on IL6R (Hsa)
- Kcnj10 (potassium inwardly-rectifying channel, subfamily J, member 10): marker, IEP PMID:17356517
- Lcn2 (lipocalin 2): marker, IEP PMID:29590655
- Muc1 (mucin 1, cell surface associated): marker via orthology, IEA based on MUC1 (Hsa)
- Nr3c1 (nuclear receptor subfamily 3, group C, member 1): marker, IEP PMID:23152847; IEP PMID:21724913
- Rela (RELA proto-oncogene, NF-kB subunit): marker, IEP PMID:18087711
- RT1-A1 (RT1 class Ia, locus A1): implicated via orthology, IEA based on HLA-B (Hsa)
- RT1-A2 (RT1 class Ia, locus A2): implicated via orthology, IEA based on HLA-B (Hsa)
- RT1-B (RT1 class II, locus B): implicated via orthology, IEA based on HLA-DQB1 (Hsa)
- RT1-Ba (RT1 class II, locus Ba): implicated via orthology, IEA based on HLA-DQA1 (Hsa) | implicated, IMP PMID:16723470
- RT1-Bb (RT1 class II, locus Bb): implicated, IMP PMID:16723470 | implicated via orthology, IEA based on HLA-DQB1 (Hsa)
- RT1-CE1 (RT1 class I, locus1): implicated via orthology, IEA based on HLA-B (Hsa)
- RT1-CE11 (RT1 class I, locus CE11): implicated via orthology, IEA based on HLA-B (Hsa)
- RT1-CE14 (RT1 class I, locus CE14): implicated via orthology, IEA based on HLA-B (Hsa)
- RT1-CE16 (RT1 class I, locus CE16): implicated via orthology, IEA based on HLA-A (Hsa); IEA based on HLA-B (Hsa)
- RT1-CE2 (RT1 class I, locus CE2): implicated via orthology, IEA based on HLA-B (Hsa)
- RT1-Db1 (RT1 class II, locus Db1): implicated via orthology, IEA based on HLA-DRB1 (Hsa)
- RT1-Db2 (RT1 class II, locus Db2): implicated via orthology, IEA based on HLA-DRB1 (Hsa)
- RT1-M10-ps4 (RT1 class I, locus M10, pseudogene 4): implicated via orthology, IEA based on HLA-B (Hsa)
- RT1-M2 (RT1 class Ib, locus M2): implicated via orthology, IEA based on HLA-B (Hsa)
- RT1-S3 (RT1 class Ib, locus S3): implicated via orthology, IEA based on HLA-B (Hsa)
- Serpina3n (serpin family A member 3N): marker, IEP PMID:11581179
- Serpinf1 (serpin family F member 1): marker via orthology, IEA based on SERPINF1 (Hsa)
- Sncb (synuclein, beta): implicated, IDA PMID:12496452
- Tbx21 (T-box transcription factor 21): marker, IEP PMID:16896914
- Tgfb1 (transforming growth factor, beta 1): implicated via orthology, IEA based on TGFB1 (Hsa)
- Tjp1 (tight junction protein 1): marker, IEP PMID:18587491
- Tlr4 (toll-like receptor 4): marker, IEP PMID:19347047
- Tnf (tumor necrosis factor): marker via orthology, IEA based on TNF (Hsa) | marker, IEP PMID:19440225; IEP PMID:8125721
- Tnfrsf1a (TNF receptor superfamily member 1A): implicated, IMP PMID:12824249 | marker via orthology, IEA based on TNFRSF1A (Hsa)
- Vip (vasoactive intestinal peptide): implicated, IDA PMID:19232006

Further genes annotated to more specific terms (58):
Nos2 Itga2 Stat3 Thbd Pon1 Ccr2 Mbl2 Vdr RT1-DMb Nat1 Slc11a1 Adipoq C2 Edn1 Vwf F5 Cfb Il4 Cat Nat3 Cfh Ctla4 Abcb1b Fcgr3a Nod2
Itgam Cpb2 Mir155 Itgb2 Akr1b1 Vegfa Proz Vim Tlr3 Ptpn22 Stat4 Nat2 C3 Fut2 Mmp2 Cyp1a1 Nos3 Col2a1 Hmox1 Ccr1 Ikbkg Ccl3 Abcb1a Cd40lg Cd59b
Il21r Tlr2 Mmp9 Irf8 Dhcr7 Serpine1 RT1-DMa Sod1

Disease: uveitis
An uveal disease is characterized by inflammation of any of the layers of the uvea of the eye, which includes the iris, ciliary body, and choroid.
Identifier: DOID:13141
Synonyms: uveitides
Parent terms: is a uveal disease
Child terms with annotated genes: Blau syndrome (1); panuveitis (95); Vogt-Koyanagi-Harada disease (9); intermediate uveitis (3)
